Organism: Mus musculus
Source: MSigDB 2026.2.Mm, GO molecular function

Members (6):
Alg1 Alg11 Alg12 Alg2 Alg3 Alg9

Gene list: GOMF_GLCNAC_2_PP_DOL_MANNOSYLTRANSFERASE_ACTIVITY
GlcNAc(2)-PP-Dol mannosyltransferase activity
Exact source: GO:0120562
